Organism: Rattus norvegicus
Source: Rat Genome Database disease ontology annotations
Evidence codes: ISO sequence orthology

Genes annotated directly (1):
- Plekhm1 (pleckstrin homology and RUN domain containing M1): ISO from OMIM; ISO from ClinVar PMID:25741868

Disease: Autosomal Dominant Osteopetrosis 3
A disease characterized by phenotypic variability: some patients have typical features of osteopetrosis, including fractures after minor trauma, early tooth loss, anemia, hepatosplenomegaly, and a generalized increase in bone mineral density, whereas other patients exhibit localized osteosclerosis and generalized osteopenia.
Identifier: DOID:9009253
Synonyms: OPTA3; OSTEOPETROSIS, AUTOSOMAL DOMINANT 3
Parent terms: is a osteopetrosis
